Organism: Mus musculus
Source: TFLink, small- and large-scale evidence

Targets (1):
Ppp1r1b

Transcription factor: Gsx2 (GS homeobox 2)
